Organism: Candida dubliniensis CD36
Source: Gene Ontology annotations
Aspect: molecular function
Evidence codes: IEA electronic annotation

Genes annotated directly: enables, IEA (4):
CD36_05870, CD36_08890, PHM7, SPO75

GO term: calcium-activated cation channel activity
Enables the transmembrane transfer of an inorganic cation by a channel that opens when a calcium cation has been bound by the channel complex or one of its constituent parts.
Identifier: GO:0005227
Synonyms: calcium activated cation channel activity
Parent terms: is a monoatomic ion-gated channel activity; is a ligand-gated monoatomic cation channel activity
